microRNA set: 4933411K20Rik
Species: Mus musculus
Database: miEAA, miRTarBase mature

microRNAs (4):
- mmu-let-7b-5p
- mmu-miR-15a-5p
- mmu-miR-181a-5p
- mmu-miR-340-5p
